microRNA set: NONHSAG007363
Species: Homo sapiens
Database: miEAA, NPInter mature

microRNAs (10):
- hsa-miR-145-3p
- hsa-miR-193b-3p
- hsa-miR-374c-5p
- hsa-miR-493-5p
- hsa-miR-495-3p
- hsa-miR-5195-3p
- hsa-miR-532-3p
- hsa-miR-5688
- hsa-miR-655-3p
- hsa-miR-668-3p
